# PD231093

Organism: Homo sapiens
Source: Probes & Drugs

Targets (4):
- ALDH1A1 (aldehyde dehydrogenase 1 family member A1): biochemical pActivity 5.05
- HTT (huntingtin): biochemical pActivity 4.85
- LEF: biochemical pActivity 5.0
- LMNA (lamin A/C): biochemical pActivity 4.9
